iron-responsive element binding
Escherichia coli K-12, Gene Ontology annotations

Binding to an iron-responsive element, a regulatory sequence found in the 5'- and 3'-untranslated regions of mRNAs encoding many iron-binding proteins.

Identifier: GO:0030350
Synonyms: IRE binding
Parent terms: is a mRNA binding
Aspect: molecular function
Evidence codes: IBA biological aspect of ancestor

Genes annotated directly (1):
- acnA (aconitate hydratase 1): enables, IBA
